Organism: Homo sapiens
Source: GenCC gene-disease validity submissions

Genes (1):
- UFSP2 (UFM1 specific peptidase 2): limited (unknown, Labcorp Genetics (formerly Invitae)) PMID:26350515 PMID:33473208; limited (autosomal recessive, G2P) PMID:33473208; strong (autosomal recessive, PanelApp Australia) PMID:26428751 PMID:28892125

Disease: developmental and epileptic encephalopathy 106
Identifier: MONDO:0031052
